Set: GOBP_RNA_POLYMERASE_II_TRANSCRIPTION_INITIATION_SURVEILLANCE
Species: Mus musculus
Database: MSigDB 2026.2.Mm, GO biological process
Description: RNA polymerase II transcription initiation surveillance
Exact source: GO:0160240

Members (21):
- Armc5 (armadillo repeat containing 5)
- Cdk7 (cyclin dependent kinase 7)
- Cul3 (cullin 3)
- Ints1 (integrator complex subunit 1)
- Ints10 (integrator complex subunit 10)
- Ints11 (integrator complex subunit 11)
- Ints12 (integrator complex subunit 12)
- Ints13 (integrator complex subunit 13)
- Ints14 (integrator complex subunit 14)
- Ints15 (integrator complex subunit 15)
- Ints2 (integrator complex subunit 2)
- Ints3 (integrator complex subunit 3)
- Ints4 (integrator complex subunit 4)
- Ints5 (integrator complex subunit 5)
- Ints6 (integrator complex subunit 6)
- Ints7 (integrator complex subunit 7)
- Ints8 (integrator complex subunit 8)
- Ints9 (integrator complex subunit 9)
- Ppp2ca (protein phosphatase 2 (formerly 2A), catalytic subunit, alpha isoform)
- Ppp2r1a (protein phosphatase 2, regulatory subunit A, alpha)
- Rbx1 (ring-box 1)
